ACTBL2 (Homo sapiens): relations recorded in curated interaction databases

ACTBL2 interacts with AAR2 (BioGRID) [PMID 28515276]; ABRA (BioGRID) [PMID 33961781]; ACBD5 (BioGRID) [PMID 34079125]; ACP1 (IntAct/BioGRID) [PMID 28514442, 33961781]; ACTA1 (BioGRID) [PMID 22863883]; ACTA2 (IntAct/BioGRID) [PMID 28514442, 33961781]; ACTB (IntAct/BioGRID) [PMID 26496610, 33961781, 34079125]; ACTC1 (BioGRID) [PMID 30890647]; ACTG1 (BioGRID) [PMID 22863883]; ACTR10 (IntAct/BioGRID) [PMID 28514442, 33961781]; ADA (IntAct/BioGRID) [PMID 28514442]; ADARB1 (BioGRID) [PMID 32433965]; AFM (IntAct/BioGRID) [PMID 28514442, 33961781]; AGR2 (BioGRID) [PMID 30575818]; ANGPTL8 (BioGRID) [PMID 33961781]; ANXA2 (BioGRID) [PMID 35977942]; ARHGAP12 (BioGRID) [PMID 33961781]; ARRB1 (IntAct) [PMID 17620599]; ARRB2 (IntAct) [PMID 17620599]; ATG3 (IntAct/BioGRID) [PMID 28514442, 33961781]; ATP5F1D (IntAct/BioGRID) [PMID 28514442, 33961781]; BAG1 (BioGRID) [PMID 34428256]; BAP1 (BioGRID) [PMID 35446349]; BCAR1 (BioGRID) [PMID 35271311]; BCL7A (IntAct/BioGRID) [PMID 28514442].
ACTBL2 interacts with BCL7B (IntAct/BioGRID) [PMID 28514442, 33961781]; BCL7C (IntAct/BioGRID) [PMID 28514442, 33961781]; BRD7 (BioGRID) [PMID 30940648]; BRK1 (BioGRID) [PMID 22863883]; BTF3 (BioGRID) [PMID 33644029]; BUB3 (IntAct/BioGRID) [PMID 28514442]; C9orf43 (IntAct/BioGRID) [PMID 28514442, 33961781]; CALD1 (BioGRID) [PMID 35271311]; CAND1 (IntAct/BioGRID) [PMID 21145461]; CAP1 (IntAct/BioGRID) [PMID 22863883, 28514442, 33961781]; CAP2 (IntAct/BioGRID) [PMID 28514442, 33961781]; CAPNS2 (IntAct/BioGRID) [PMID 28514442, 33961781]; CAPZB (BioGRID) [PMID 35271311]; CBL (BioGRID) [PMID 36470425]; CCDC34 (IntAct/BioGRID) [PMID 28514442, 33961781]; CCDC90B (IntAct/BioGRID) [PMID 28514442]; CCND2 (BioGRID) [PMID 27371349]; CCT2 (IntAct/BioGRID) [PMID 28514442, 33961781]; CCT3 (IntAct/BioGRID) [PMID 28514442]; CCT4 (IntAct/BioGRID) [PMID 28514442, 33961781]; CCT5 (BioGRID) [PMID 33961781]; CCT6A (IntAct/BioGRID) [PMID 28514442, 33961781]; CCT6B (IntAct/BioGRID) [PMID 28514442, 33961781]; CCT7 (IntAct/BioGRID) [PMID 28514442, 33961781]; CCT8 (IntAct/BioGRID) [PMID 28514442, 33961781].
ACTBL2 interacts with CDK10 (IntAct/BioGRID) [PMID 28514442, 33961781]; CDK9 (BioGRID) [PMID 26209609]; CDKN2A (BioGRID) [PMID 22863883]; CEP63 (IntAct) [PMID 35709258]; CEP97 (IntAct/BioGRID) [PMID 27173435]; CFL1 (IntAct/BioGRID) [PMID 28514442]; CFTR (IntAct) [PMID 29924966]; CLDN18 (IntAct/BioGRID) [PMID 28514442, 33961781]; CLEC4D (BioGRID) [PMID 34709727]; COBL (IntAct/BioGRID) [PMID 28514442, 33961781]; COPS5 (IntAct/BioGRID) [PMID 21145461]; CRYGD (BioGRID) [PMID 33961781]; CTBP1 (IntAct) [PMID 31041561]; CTR9 (IntAct/BioGRID) [PMID 26496610]; CUL1 (IntAct/BioGRID) [PMID 21145461]; CUL2 (IntAct/BioGRID) [PMID 21145461]; CUL3 (IntAct/BioGRID) [PMID 21145461]; CUL4B (IntAct/BioGRID) [PMID 21145461, 28225217]; CUL5 (IntAct/BioGRID) [PMID 21145461]; CUL7 (BioGRID) [PMID 24711643]; CYP1A1 (IntAct/BioGRID) [PMID 28514442, 33961781]; CYP51A1 (IntAct/BioGRID) [PMID 28514442]; DBN1 (IntAct/BioGRID) [PMID 28514442, 33961781]; DCPS (BioGRID) [PMID 29478914]; DCTN3 (IntAct/BioGRID) [PMID 28514442, 33961781].
ACTBL2 interacts with DCUN1D1 (IntAct/BioGRID) [PMID 21145461]; DEFA6 (IntAct/BioGRID) [PMID 28514442]; DEFB127 (IntAct/BioGRID) [PMID 28514442, 33961781]; DHX57 (IntAct/BioGRID) [PMID 28514442, 33961781]; DISC1 (IntAct/BioGRID) [PMID 29961565]; DNLZ (IntAct/BioGRID) [PMID 28514442, 33961781]; DOK2 (IntAct/BioGRID) [PMID 31980649]; DPP4 (BioGRID) [PMID 34709727]; DUSP10 (IntAct/BioGRID) [PMID 28514442, 33961781]; DUSP19 (IntAct/BioGRID) [PMID 27880917, 28514442]; ECI2 (IntAct) [PMID 29426014]; ELK4 (IntAct/BioGRID) [PMID 31980649]; ERBB3 (IntAct/BioGRID) [PMID 24189400]; ERRFI1 (IntAct/BioGRID) [PMID 24189400]; ESR1 (IntAct/BioGRID) [PMID 31527615]; ESR2 (BioGRID) [PMID 29509190]; EXOC3L1 (BioGRID) [PMID 33961781]; FANCD2 (BioGRID) [PMID 31180492]; FBXL5 (IntAct/BioGRID) [PMID 28514442, 33961781]; FBXO25 (BioGRID) [PMID 20473970]; FBXO40 (IntAct/BioGRID) [PMID 28514442, 33961781]; FHIP1B (IntAct) [PMID 34882091]; FMNL3 (BioGRID) [PMID 33961781]; FN1 (IntAct) [PMID 19738201]; G3BP1 (BioGRID) [PMID 26777405].
ACTBL2 interacts with GABARAP (IntAct) [PMID 20562859]; GABARAPL1 (IntAct) [PMID 20562859]; GABARAPL2 (IntAct) [PMID 20562859]; GAN (BioGRID) [PMID 26460568]; GC (IntAct/BioGRID) [PMID 28514442, 33961781]; GDF9 (IntAct/BioGRID) [PMID 28514442, 33961781]; GEMIN2 (IntAct/BioGRID) [PMID 28514442]; GOLGA2 (IntAct/BioGRID) [PMID 29568061]; GPR141 (IntAct/BioGRID) [PMID 28514442]; GRHL1 (IntAct) [PMID 35013237]; GSN (IntAct/BioGRID) [PMID 28514442, 33961781]; GTF2E2 (IntAct/BioGRID) [PMID 28514442, 33961781]; H3C1 (IntAct/BioGRID) [PMID 29568061]; H3C10 (IntAct/BioGRID) [PMID 29568061]; H3C11 (IntAct/BioGRID) [PMID 29568061]; H3C12 (IntAct/BioGRID) [PMID 29568061]; H3C2 (IntAct/BioGRID) [PMID 29568061]; H3C3 (IntAct/BioGRID) [PMID 29568061]; H3C4 (IntAct/BioGRID) [PMID 29568061]; H3C6 (IntAct/BioGRID) [PMID 29568061]; H3C7 (IntAct/BioGRID) [PMID 29568061]; H3C8 (IntAct/BioGRID) [PMID 29568061]; HDAC6 (BioGRID) [PMID 35676659]; HEXIM1 (BioGRID) [PMID 29845934]; HEY1 (BioGRID) [PMID 33961781].
ACTBL2 interacts with HIPK2 (IntAct/BioGRID) [PMID 28514442, 33961781]; HOMER1 (IntAct/BioGRID) [PMID 28514442, 33961781]; HOXD4 (IntAct/BioGRID) [PMID 28514442, 33961781]; HSD17B3 (IntAct/BioGRID) [PMID 28514442]; HTR1E (IntAct/BioGRID) [PMID 28514442]; HTT (IntAct/BioGRID) [PMID 25959826]; IFITM1 (BioGRID) [PMID 34709727]; IFITM3 (BioGRID) [PMID 34709727]; IGF2BP3 (BioGRID) [PMID 35031058]; IL17RE (IntAct/BioGRID) [PMID 28514442]; IL36A (IntAct/BioGRID) [PMID 28514442, 33961781]; INTS10 (IntAct/BioGRID) [PMID 28514442]; ISG15 (BioGRID) [PMID 33024031]; KAT14 (BioGRID) [PMID 33961781]; KCTD15 (BioGRID) [PMID 29665387]; KCTD9 (BioGRID) [PMID 33961781]; KRTAP19-6 (BioGRID) [PMID 33961781]; L1TD1 (IntAct) [PMID 25702638]; LARP7 (BioGRID) [PMID 29845934]; LHX3 (IntAct) [PMID 35140242]; LHX4 (IntAct) [PMID 35140242]; LIMA1 (IntAct/BioGRID) [PMID 30021884]; LPGAT1 (IntAct/BioGRID) [PMID 28514442, 33961781]; LRRC20 (IntAct/BioGRID) [PMID 28514442, 33961781]; LRRC39 (IntAct/BioGRID) [PMID 28514442, 33961781].
ACTBL2 interacts with LRRK2 (BioGRID) [PMID 20876399]; LSP1 (IntAct/BioGRID) [PMID 28514442, 33961781]; MAGEA10 (IntAct/BioGRID) [PMID 28514442]; MAP1LC3A (IntAct) [PMID 20562859]; MAP1LC3B (IntAct) [PMID 20562859]; MAP3K4 (IntAct/BioGRID) [PMID 28514442, 33961781]; MAPK7 (IntAct/BioGRID) [PMID 31980649]; MAPT (IntAct/BioGRID) [PMID 26269332, 35063084, 36634849]; MCM2 (BioGRID) [PMID 25963833]; MCM3 (BioGRID) [PMID 22863883]; MCM5 (BioGRID) [PMID 25963833]; MEPCE (BioGRID) [PMID 29845934]; MFN2 (BioGRID) [PMID 32877691]; MPZL1 (IntAct/BioGRID) [PMID 28514442]; MTSS1 (BioGRID) [PMID 35122005]; MUC1 (IntAct/BioGRID) [PMID 28514442]; MYC (BioGRID) [PMID 35013218]; MYH9 (IntAct/BioGRID) [PMID 26496610]; MYO6 (IntAct/BioGRID) [PMID 28514442, 33961781]; MYSM1 (BioGRID) [PMID 32466590]; NAA80 (BioGRID) [PMID 33961781]; NCAPD3 (IntAct/BioGRID) [PMID 28514442]; NCAPG2 (BioGRID) [PMID 33961781]; NDUFA4L2 (IntAct/BioGRID) [PMID 28514442, 33961781]; NEDD8 (IntAct/BioGRID) [PMID 21145461].
ACTBL2 interacts with NEK2 (BioGRID) [PMID 29863498]; NEK4 (IntAct/BioGRID) [PMID 25798074]; NEXN (IntAct/BioGRID) [PMID 28514442, 33961781]; NFKB1 (IntAct) [PMID 25609649]; NGB (BioGRID) [PMID 31405213]; NOX4 (IntAct/BioGRID) [PMID 28514442]; NPTN (BioGRID) [PMID 33961781]; NRP1 (BioGRID) [PMID 34709727]; NUDCD2 (BioGRID) [PMID 32665550]; NUP107 (BioGRID) [PMID 24927568]; NUPR1 (BioGRID) [PMID 32780723]; NXF5 (IntAct/BioGRID) [PMID 28514442, 33961781]; OBSL1 (BioGRID) [PMID 24711643]; OCRL (IntAct) [PMID 25107275]; ODF4 (IntAct/BioGRID) [PMID 28514442, 33961781]; OPN1LW (BioGRID) [PMID 33961781]; OPRL1 (BioGRID) [PMID 33961781]; OR13G1 (BioGRID) [PMID 33961781]; OSBPL8 (BioGRID) [PMID 33961781]; PAGE4 (BioGRID) [PMID 32698014]; PDCL2 (BioGRID) [PMID 33961781]; PDCL3 (IntAct/BioGRID) [PMID 28514442, 33961781]; PFN2 (IntAct/BioGRID) [PMID 28514442, 33961781]; PFN3 (BioGRID) [PMID 33961781]; PHACTR2 (IntAct/BioGRID) [PMID 28514442, 33961781].
ACTBL2 interacts with PHF19 (IntAct/BioGRID) [PMID 28514442, 33961781]; PIAS1 (BioGRID) [PMID 34537242]; PIH1D1 (BioGRID) [PMID 28515276]; PLEKHA4 (BioGRID) [PMID 31091453]; PLEKHG3 (BioGRID) [PMID 33961781]; PLK4 (BioGRID) [PMID 27872092]; PNMA1 (IntAct/BioGRID) [PMID 26186194, 28514442, 33961781]; POLH (IntAct/BioGRID) [PMID 28514442, 33961781]; POTEF (IntAct/BioGRID) [PMID 28514442, 33961781]; PPIAL4G (IntAct/BioGRID) [PMID 28514442, 33961781]; PPP1R15A (IntAct) [PMID 29109149]; PPP1R1B (IntAct/BioGRID) [PMID 28514442]; PPP1R3C (IntAct/BioGRID) [PMID 28330616]; PPP2CB (BioGRID) [PMID 19156129]; PRKCD (IntAct/BioGRID) [PMID 26496610]; PRKN (IntAct/BioGRID) [PMID 24244333, 25959826, 35256949, 35509820]; PTTG1 (IntAct/BioGRID) [PMID 28514442]; PXK (BioGRID) [PMID 20086096]; RAD18 (BioGRID) [PMID 27377895]; RAD21 (IntAct/BioGRID) [PMID 28514442]; RBM17 (IntAct/BioGRID) [PMID 28514442]; RBX1 (BioGRID) [PMID 30349055]; RC3H1 (BioGRID) [PMID 30209976]; RC3H2 (IntAct/BioGRID) [PMID 28514442, 30209976, 33961781]; REG3A (IntAct/BioGRID) [PMID 28514442, 33961781].
ACTBL2 interacts with REST (BioGRID) [PMID 27976729]; RHOV (BioGRID) [PMID 31871319]; RIPOR1 (BioGRID) [PMID 22863883]; RNASE3 (IntAct/BioGRID) [PMID 28514442, 33961781]; RNF217 (IntAct/BioGRID) [PMID 28514442, 33961781]; RNF31 (IntAct/BioGRID) [PMID 28514442, 33961781]; RPA1 (BioGRID) [PMID 24332808]; RPA2 (BioGRID) [PMID 24332808]; RPA3 (BioGRID) [PMID 24332808]; RPL15 (IntAct/BioGRID) [PMID 28514442]; RPS14P3 (BioGRID) [PMID 33961781]; RPS19BP1 (BioGRID) [PMID 33961781]; SAP30 (BioGRID) [PMID 33961781]; SCARB2 (IntAct/BioGRID) [PMID 30833792]; SCIN (BioGRID) [PMID 33961781]; SCMH1 (IntAct/BioGRID) [PMID 28514442, 33961781]; SH3BGRL (IntAct/BioGRID) [PMID 31980649]; SIK2 (BioGRID) [PMID 33947818]; SKI (BioGRID) [PMID 25670202]; SLC13A1 (BioGRID) [PMID 33961781]; SLC25A11 (IntAct/BioGRID) [PMID 26186194, 28514442, 33961781]; SLC25A2 (IntAct/BioGRID) [PMID 28514442]; SLC30A6 (IntAct/BioGRID) [PMID 26186194, 28514442, 33961781]; SMARCA2 (IntAct/BioGRID) [PMID 28514442]; SMARCD1 (IntAct/BioGRID) [PMID 28514442].
ACTBL2 interacts with SOX2 (BioGRID) [PMID 21280222]; SOX4 (BioGRID) [PMID 33961781]; SP1 (BioGRID) [PMID 22266860]; SPATA22 (IntAct/BioGRID) [PMID 28514442, 33961781]; SPDL1 (BioGRID) [PMID 30258100]; SRCAP (IntAct/BioGRID) [PMID 28514442, 33961781]; SRD5A1 (IntAct/BioGRID) [PMID 28514442, 33961781]; SSH1 (IntAct/BioGRID) [PMID 28514442, 33961781]; STK4 (IntAct) [PMID 23386615]; STYX (IntAct/BioGRID) [PMID 28007894]; SUV39H2 (IntAct/BioGRID) [PMID 28514442]; TARDBP (BioGRID) [PMID 29715546]; TAS2R7 (IntAct/BioGRID) [PMID 28514442, 33961781]; TES (BioGRID) [PMID 28378594]; TEX264 (IntAct/BioGRID) [PMID 28514442, 33961781]; TFCP2 (BioGRID) [PMID 31501420]; THAP4 (IntAct/BioGRID) [PMID 28514442]; THRB (IntAct/BioGRID) [PMID 28514442, 33961781]; TMCC2 (IntAct/BioGRID) [PMID 28514442, 33961781]; TMEM70 (IntAct/BioGRID) [PMID 28514442, 33961781]; TMOD3 (IntAct/BioGRID) [PMID 28514442, 33961781]; TMPRSS2 (BioGRID) [PMID 34709727]; TP53 (BioGRID) [PMID 25144556]; TPGS2 (IntAct/BioGRID) [PMID 28514442]; TRIM24 (BioGRID) [PMID 35803934].
ACTBL2 interacts with TRIM25 (IntAct) [PMID 22810585]; TRIM37 (BioGRID) [PMID 33194618]; TWF2 (IntAct/BioGRID) [PMID 28514442, 33961781]; UBE3A (IntAct/BioGRID) [PMID 26506232, 29426014, 31329371]; UBR5 (BioGRID) [PMID 33777788]; UBXN6 (BioGRID) [PMID 26389662]; UFL1 (BioGRID) [PMID 32807901]; UQCRB (IntAct/BioGRID) [PMID 28514442]; USP14 (BioGRID) [PMID 30425250]; VAV1 (IntAct/BioGRID) [PMID 28514442, 33961781]; VEGFA (IntAct/BioGRID) [PMID 28514442]; VHL (IntAct/BioGRID) [PMID 28514442, 33961781]; VIP (IntAct/BioGRID) [PMID 28514442, 33961781]; VMP1 (IntAct/BioGRID) [PMID 30833792]; WASH3P (BioGRID) [PMID 33961781]; WASHC1 (BioGRID) [PMID 33961781]; WASL (IntAct/BioGRID) [PMID 28514442]; WDR5 (BioGRID) [PMID 33022573]; WDR76 (BioGRID) [PMID 31353912]; YAP1 (BioGRID) [PMID 31501420]; YEATS4 (IntAct/BioGRID) [PMID 28514442]; ZBTB18 (IntAct) [PMID 35800763]; ZMAT5 (IntAct/BioGRID) [PMID 28514442, 33961781]; ZNF185 (IntAct/BioGRID) [PMID 30021884]; ZNF428 (IntAct/BioGRID) [PMID 28514442].
ACTBL2 interacts with ZNF517 (IntAct/BioGRID) [PMID 28514442, 33961781]; ZRANB1 (BioGRID) [PMID 35944360].